Organism: Homo sapiens
Source: ChEA3 tissue library, other lower GI
Content: genes co-expressed with the factor in samples of this tissue

Co-expressed genes (300):
CCN1 ACKR3 GEM TRIB1 CXCL2 IL10RA CSF1R GPR17 CSRNP1 PDLIM3 HMCN2 RCAN1 WNT9A TNFAIP3 NR4A3 NFKBIZ SMYD1 CNGA3 IL4R IQCJ-SCHIP1 NR4A1 DUSP1 CTSG AC255361.1 CSF1
DUSP5 TDRD10 PIEZO1 EHBP1L1 CPXM2 AQP1 DPYSL3 MCAM C7 KLF2 RNF19B CH507-42P11.8 STAB1 RGS1 CCN2 RTP5 ESYT2 NFKBIA IGSF9B NTSR1 ARHGAP4 ICAM1 DPT C11orf96 ETS2
PLXNB3 SLCO2B1 MYH11 PGM5 RASSF5 HBEGF SVIL SOCS3 GAS7 CMIP RTL3 PLIN4 BTG2 TPM1 ASB2 ITPKB PLCB2 RP11-834C11.12 SYNM RHOB VEGFA DES SLC8A2 KCNQ4 TSPAN18
PRIMA1 RALGDS MAFK EGR3 CSRP1 CMA1 CCDC69 GRB2 NRP2 ITGA7 HES4 SYNPO SUSD6 HDC C1QC PCP4L1 ITIH5 ABR PLN FHL1 RP11-64B16.2 IRF2BP2 PECAM1 IL2RG BCL2L2
TMIE AOC3 TMEM176B ATF3 MIDEAS PPP1R16B EGR2 ILRUN MAP3K14 SACK1D RNF112 WDR1 GALR2 NTM HSPB8 TPSAB1 PKD1P1 STAT5A NFASC NFATC2 TGFBR2 PIK3C2B FLT4 KLF13 SPRY2
ADAMTS14 NFATC1 SLC29A1 KDM6B GIMAP1-GIMAP5 TAGLN SLC45A3 RAPGEF1 ARAP1 STAT5B FGD3 TPPP APOBR CRY2 SH3TC1 RP4-641G12.4 HOXC8 HLA-DPA1 CTC-435M10.3 CBX7 HNRNPUL2-BSCL2 PTK2B SH2B3 INPP5D FOXF1
ZNF511-PRAP1 MFN2 PIM1 TBC1D1 DUSP6 IRF8 SORBS1 HOXC6 GLUD1 AC234582.2 PTPRE CDH5 SLC18A3 CPA3 B4GALT5 AKAP1 MAN2B1 MCL1 ACTG2 RIPK1 RASSF3 PER1 RGS5 ADH1B KLF4
GATA1 SIRPA SIGLEC1 CLDN2 C1QB SERPINE2 CPE CACNA1C SMAP2 INPP5A SMPX IRF2BPL ATP6V1B2 NPTN ARHGEF11 MYO18A ARHGAP9 MMP23A MPEG1 CORO1C CTSZ CERK HAS1 CCL11 CYTH1
CXCL3 MICAL3 REPIN1 CES5A OR2B11 NGFR ACTG1 PI4KA LTA ACACB PLEKHO2 MAPK4 RASAL3 HCLS1 PFKFB3 PTGER4 LGMN JAML CALCOCO1 JDP2 HNRNPL PTGIS TSPAN2 CD74 SPTAN1
PLXNA2 LILRB5 CSPG4 DAAM2 TP53INP2 SFXN3 FERMT3 ADCYAP1 CNN1 ATP1B3 PPP1R12B MARCHF8 NPNT MMRN2 TNS1 LYVE1 MAPRE1 MXD1 EBF2 NRROS ISY1-RAB43 CAVIN2 LRP5 KCNN3 LMNA
FGF16 FZD7 ITM2C CTSS DUSP26 CPNE9 IRF1 NCF4 RAC2 ALDH1B1 SRF NECAB2 TNXB GRK2 DHX38 C1QTNF3 WDFY4 GRK5 SLC20A1 S1PR1 POFUT1 SIRPG CASP1 THBS4 TMC8
RP11-438L7.3 HCRTR1 OPTN YWHAH ADGRF5 SLCO2A1 SUN1 TRIM14 CASQ2 TSC22D1 SOX10 ERAP1 EEF1A1P6 JADE2 RLBP1 NACC2 NKX2-3 DDX3Y GNB1 TNFAIP1 TJP2 CHMP4B EMP1 MRGPRD ARPC2

Transcription factor: BHLHE40 (basic helix-loop-helix family member e40)
